Gene list: dorsal terminal nucleus of the accessory optic tract
Species: Mus musculus (genes given as human orthologs)
Database: Harmonizome dataset Allen Brain Atlas Adult Mouse Brain Tissue Gene Expression Profiles
Set type: tissue
Association: gene-tissue associations by differential expression of gene across tissues
Measurement: gene expression by in situ hybridization

High expression (688):
CHCHD3, MBD3, SLITRK3, ZCCHC7, FCRL1, TANC1, ZFTA, HEBP1, CLP1, CXXC1, DDX42, ELP1, ST18, NDUFS4, SREK1, KLHL9, SMARCA5, RNASE11, DCAF13, LZTR1, TBC1D22A, GANAB, CCDC12, RNF141, PLCG1,
FBXO25, MFN2, WIPI1, LYST, HAGH, CTTNBP2NL, PIAS2, ELMO2, PIP4K2C, CCDC169-SOHLH2, BPTF, KCNJ11, TMOD2, ZBTB10, DIP2C, TTC4, PDE4DIP, KMT2E, MIB2, TMOD1, RPL17, SPTBN1, NUP214, SEC23IP, ZNF512B,
SHISA7, SLC4A7, ZNF226, PPP4R2, KLF13, SGSM2, ZFPM2, CARMIL1, CNNM1, WIPF2, GNAQ, UBQLN2, CTSA, DVL1, ZBTB20, SEC11A, IFT20, PDE6C, NARF, GLIS3, BMS1, DUSP4, KPNA4, NSUN7, PPRC1,
MAPK8IP3, DDX41, GPC4, TRPC6, RPL15, TAOK1, BLOC1S6, UBE2E2, UNC5A, SPO11, RASL10A, ONECUT1, GPS1, ZBTB17, DIMT1, UBXN1, GGT7, ZMYM2, KIAA0232, FYCO1, FAM114A2, NPRL3, RFX6, SLIT3, RPS2,
DUSP7, ANAPC16, TLCD2, ZC3HAV1, INTS12, P4HB, PHIP, SHE, BBS10, MED13, KRT5, PCMTD2, THAP11, DDX28, MCM6, AKAP8, SPG21, ZNF566, DSP, FUCA1, PLCB2, SLAIN1, RNF122, TNF, DCPS,
INSIG2, RTF2, MVP, PLA2G1B, MTCH1, DNM1, ATP6V1F, PJA2, SPRY4, NIPSNAP1, OR7C2, HTR4, NET1, SFSWAP, PITX1, RAP2B, PLOD2, RAPGEF5, TBC1D21, PGM2L1, PDCD1LG2, SAFB2, FSIP1, SYT5, RPRD1A,
UBQLNL, NXT2, TDO2, NAA40, SPTAN1, PLCL1, RPL18A, SENP3, MARK2, IL1RAP, DNAJC5B, C6orf62, UCHL3, VCF1, NSF, TMEM266, SLC16A5, CFDP1, SYCP1, DRD3, CDK5R1, TMEM200A, CNOT3, ARHGAP12, UBALD1,
CCR2, DRD5, NUP58, CCAR1, PCCB, SERPINI2, ACOT13, GCDH, ATG4C, CRLF1, TRIT1, TOLLIP, RSAD2, MYCBP, PAX3, ABI1, INTS6, SYS1, TST, PCGF6, ACSS1, KRT81, SERPINF2, DAPK1, FAM217B,
PRDM5, STRN4, ANXA10, SALL4, VPS45, NTNG2, CACNG8, SLF2, GTF2F1, SP1, HEY1, GPD2, MLYCD, LDAH, EIF3L, WDR77, WRNIP1, RANBP6, RNF19A, PRDM2, ZNF106, KREMEN1, EPHA7, SIN3B, DUSP11,
OR10P1, KCNJ3, RRAS2, MTMR3, DBNDD2, API5, RSL1D1, SYT14, SERINC4, MED17, WDR64, PCDHB8, EMSY, KDM4C, TMEM243, GPBP1, TDRD5, CDC23, CTDSPL2, SUMO2, CYP7B1, CRACR2A, GGA1, PJA1, YWHAE,
TRAPPC14, FAF2, MPI, SNTB2, NOB1, LMX1A, TYW5, LINGO2, CCDC51, CNPPD1, TSNAX, RAMP1, SLC29A4, NDUFS3, LRP6, UBE2D1, TBC1D20, PROX1, DCTN4, WDFY1, SHPRH, RRP15, PCGF5, GTPBP1, PNKP,
WDR26, ZNF496, RBM28, ISLR2, MAF1, MAU2, FBXW11, SLC25A42, CERS6, CXCL6, STXBP6, COPZ1, REEP2, NOP58, ZMAT2, THBS1, MTMR1, ZNF260, CDC40, CTSF, NUP98, ITGA7, ADGRV1, TMEM74, MMD2,
PRDX5, PAPLN, ADGB, SNRNP40, FEZ1, GNG10, RAB40B, NCOA3, DHRS7B, ERN2, TBX22, SPINK8, TTC16, MORN2, LRRD1, ZNF689, CLIC3, NDUFAF4, UBE2M, NEU1, GRINA, RTCB, MNT, NINL, MPHOSPH10,
GP9, LRRTM4, PPP3CA, CRAMP1, THNSL2, PELP1, PDS5A, SSBP1, LCT, CIRSR, MIA, C19orf18, RPL27, HNRNPD, DPP7, PIGH, SLC25A34, SHKBP1, MED16, PRRC2B, H2BW2, PKIA, TTYH3, SYT7, CCNL1,
CSF2RA, DGKA, NDUFA9, ZNF799, FBH1, PTK6, ST3GAL5, PSMA1, RPL10, YWHAB, SRRT, FDXR, NBEA, BCL11B, HMOX2, GZF1, OR4N5, PLS1, TOE1, ARHGAP30, CDK7, POLG2, DSG4, LTAP1, FBXO47,
NT5E, IQGAP2, NUDT13, SMARCAD1, XRN2, ZNF436, PI4KA, FAABTP, MRPL1, BABAM2, INHBE, SUZ12, TCF12, EIF5A, KMT2C, B9D2, POLR2A, CNOT6, TCP11L2, NT5C1A, FABP4, MRPS9, PDE3A, MPL, STX6,
KLK8, SPON1, CLCF1, CNKSR2, CADM2, SLC15A4, GPR161, ETF1, RBM15, ODAM, SLC7A11, ARMCX2, MFSD1, KLRB1, YWHAG, SIPA1L3, ARSJ, CIITA, CDK12, MAD2L1, COL20A1, LEFTY2, C1S, MSL3, TOR2A,
HSPA4, RIN3, INTS14, TOMM6, MTHFD1, IPPK, CLCN7, DLG4, MFSD8, SEPTIN12, TRIM17, HSPA2, CSRP2, GRAMD2B, HEPACAM2, IGFALS, RAB28, ZKSCAN1, ST6GALNAC3, ING4, MICAL2, ARRB2, CMTM2, SPOCK3, TCTN2,
SMARCD2, NFX1, NR2C2AP, PPP4R3B, HUNK, CD14, NCK1, ZFP1, CYTH1, HNRNPK, INPP5B, HOXB2, RHOT1, UTP11, VPS13C, SENP6, MICOS13, ARID1B, TAF2, USP4, CHORDC1, ZFP37, ATP9B, NEUROD2, C17orf75,
GLRX2, ZNF592, ADAMTSL1, CFAP57, PPP1CB, ARID4B, ZCCHC24, ZNF608, PYGL, P2RX2, TOB2, EHD1, RPS14, ZC3H3, STON1, SLC39A11, PPP2R2C, UNC5C, SLC39A8, SF3A3, POP1, FARS2, ZNF18, TBC1D9, LRP1B,
H2BC17, ATP5MK, DENND4C, SELENBP1, DNAJA3, TANC2, PBX2, CHM, MFAP4, TMPRSS11F, PABPC1, ST3GAL6, NOP2, VWF, SMPD3, SRD5A1, ZSWIM8, RALGAPA2, RNF114, UPF1, SH3GL1, VPS4B, LOC728637, PGC, KCTD6,
SLC16A7, SOX14, KIF13A, SNAPIN, PMS1, UBP1, CRY1, KNTC1, DRAXIN, CTNNB1, GPT2, ZC3H12A, GYPC, VIPR2, SMOC2, MECOM, ZHX1, CCDC17, NFIA, MAZ, GREM1, ANKRD45, RGL1, TIMM9, OR6N1,
GMPR, ZNF280D, USP13, PPP1R15B, GABRA5, PLEKHA2, OR4C3, IFT122, MRO, SYNPR, ZNF189, ABCC4, MAS1, TAF1A, PCDHGA8, LTBP4, MPV17L, SEC24D, EYA1, MEOX2, GALNT14, ABCA12, MAP6D1, BZW2, PPP2R3A,
PFN3, ABHD17C, ZNF717, NSMCE3, IFT54, NAGLU, GCFC2, SPRR3, CRX, DDIT3, LGALSL, OR2V2, RIIAD1, MRC1, DAB1, SMARCD1, CYS1, RPTOR, NUP93, PPP1R16B, SPEF2, TKTL2, REG1B, NR2C2, SKIC8,
SNAP23, BLOC1S4, SLC22A6, ARK2N, HVCN1, CDH24, INSC, GRB2, RELCH, NOP53, ADGRD1, FBXO34, OR10A2, FHIP1A, HECA, COX7A2L, CDC16, TNFAIP6, DPP4, KIAA1191, ART5, LSM1, MEGF9, SIPA1L2, UCP1,
MRGPRX4, ZNF382, ADCY10, EHMT1, RHBDL1, GPHA2, PSPC1, RPP25L, FAM133B, C9orf43, NUPR2, LTB4R, MEX3D, SESTD1, CEACAM20, CLVS2, SAXO5, LRP2, TAB2, MTDH, BCL7A, TTC29, DOT1L, TRIM9, DNAJC14,
STX5, OAZ1, B9D1, PHF14, MMP28, PRIM1, FLVCR1, ARFGEF3, RFX2, SLC5A12, RNF169, KDM6B, POLG, MSS51, TMEM17, COMMD1, EFHC1, RB1, HJV, OR52J3, PIK3CB, PPP1R11, GID4, PIP4K2A, KLHL3,
MYOC, PPFIA2, SORBS1, MECP2, LOC100506944, DHX33, CDNF, CLEC1A, PAQR3, CD53, EID1, CLEC16A, ADAMTS17

Low expression (523):
CIMAP1A CCR9 GABRA6 TMEM240 DMRTB1 C14orf180 LCK C3orf52 F9 HEXD PTH2R ARL11 MSGN1 S100A9 SH3BP5L GNMT VARS2 GSDMA ITGB3 SPATA22 ADAMDEC1 ACACB BACE2 NTSR1 ARHGEF19
MYH4 ZCCHC4 ZNF438 HYAL3 IL7 UBIAD1 TIMD4 MPEG1 ZBTB7C LRIT2 CCDC146 LRRC14 RFTN2 RASSF7 EPB42 OR11L1 MAP3K11 TXN TSSK3 INHBC CDC34 CFAP20 CRYBB1 CDX2 AGRP
LPAR3 NEK2 BRPF3 NXPH4 UBL4A ZFP69 SMYD1 ANGPT1 ST6GALNAC4 FGF6 PADI1 EPM2A CREB3L3 GNPDA2 SOX6 NELFE HAUS4 SHH AXDND1 ADM ZNF750 ENOX2 CENPH MRPS12 SPC24
CLIC5 CCDC54 CNTD1 FHIT NDP CRP ACADS OSBPL1A BLM CCDC70 SNX8 MS4A6A ALDH1L2 ADH7 ETAA1 PAX8 ETV6 CD79B POF1B DLX1 PCYT1B WNT4 IMPA2 DYNLT4 ZNF691
FANCG MARCHF3 CD274 FAM227B UBE2F RAB19 TAS2R7 RAB2B MRGPRE MPZ PROCR EDAR OSGIN1 TCAIM CDYL2 RIMS2 COL5A2 TIMM22 LIAS BAG2 CHD9 SLC33A1 PCDHA6 BID MORC4
ROPN1L SLC68A1 DNAAF2 PPCS NCAPG PTPRT UPP2 CFAP68 MSLN NEGR1 MUC13 NPFFR2 FIGNL1 ALLC ACADSB TFEC FADS3 TERF1 PAICS F2 MICAL3 PRSS56 OS9 NAALAD2 CLDN9
ODF2L MITF PGD RUSC2 ETNK2 OTOR TRMT10A ACOT8 MRPL46 KRTCAP2 LSM2 FUCA2 DHCR7 DDX6 TIMM50 TRIM60 CHML ABCB11 ABCA6 PLBD1 TMEM117 PAFAH2 SDR16C5 PEX5 POU2F1
TLE6 TMLHE PIGX SDCBP2 ALG14 TMEM140 TMCC2 C12orf42 UBE2A VPS37B SDR9C7 FGF19 ZNF446 FBP2 BIK DEPP1 YAE1 DCBLD1 RABL2A CASP8 HAO1 DAB2IP LY6G5C CDCP2 ZBP1
ZBTB2 CXCL16 LRMDA CXCR5 ACKR4 DPEP3 CFAP298 STN1 LILRB3 SRGAP2 PLET1 MDC1 DMRT3 SMPD1 EDA2R ARHGAP25 AKAP6 PANX1 NFE2 ADGRF2P C1orf162 S100A5 ISX AVEN RND3
ITGB1BP2 C1QTNF3 RIPPLY3 E2F7 SACK1H MYO1C ATP6V0A4 ZDHHC5 PSMD12 LRAT GSR MED22 VPS72 CNR2 TTLL12 CENPI GCKR B3GNT8 MBNL2 CRACR2B SLC5A1 TMEM150B LGALS2 TIPIN ADAM19
PLA2R1 KIAA0513 ATP6V1C1 DHRS11 AP3S2 GSC KCNE2 ARHGEF12 FBXO16 FGD3 LY96 C4orf50 LIG1 PPP1R16A NDST2 ABCG8 NUAK1 TLR1 KPLCE TM4SF4 LAD1 GAB2 PNMA3 SNX6 ATP1A1
LDHD TBXA2R VTA1 KGD4 AQP7 PSMB10 NSUN5 HELQ LRWD1 MCRS1 CALML5 TXLNA SH2B2 MOS ENGASE COL9A1 GNG11 PAG1 MZF1 TEX22 SOCS6 SSR4 ZFP82 MEPE CPXCR1
LYZL1 CFAP263 SHQ1 SRXN1 CAPG TAS2R1 POLR2C HMOX1 GEM SNRPD2 APOBEC3B DDIAS CLEC6A FAM180A ARHGAP1 CRABP2 RNF115 CASK FGD2 ASB5 QPRT ITGA3 TMPRSS11D GINS4 PIWIL4
MEP1A TINAG BAHCC1 TM6SF1 DPP10 COL24A1 FKBP11 STKLD1 TAF1D HPCAL1 ZKSCAN8 SF3A1 ANKRD16 IMPG2 KMO EXOC3L4 CYP39A1 MELTF SHISAL2B BTK TMUB1 ERICH1 L2HGDH ABCC9 FBRSL1
NIBAN1 EZR SCN4A YAP1 LIFR MRPL57 ARFIP1 TBPL2 DPH7 MTHFD1L DPH2 EIF4A3 TASP1 TBXAS1 HS1BP3 IFT74 MARVELD3 IAPP TMEM97 DDX27 STON2 RNPEPL1 BTLA ADRM1 JAML
FAAP100 FBLN7 ADAM21 CBX3 RBM19 BIRC2 ATP6V1B1 URB2 TSSC4 CRLS1 SFRP1 MRPS28 PIGM CD302 CYSLTR1 GPAM NDUFAF1 TNN PTGDR2 RNF168 DNMBP SERPINA5 TMEM53 CPAP RHEBL1
RPL12 AGBL2 SLAMF7 CHCT1 MRPS2 APOC2 DAB2 HDLBP THOC3 BAZ2B SLC25A20 VAT1 ABCD4 SLCO5A1 ABCA3 RAB22A NRAS HIP1 CLCN6 CNOT1 RRH ADA TAP2 TAS2R46 DOK5
GRIK4 SSTR5 FAM162A INSIG1 AGPS MTHFR KARS1 SCRN1 CCNE1 KRT7 NFIL3 ACSM5 BTN1A1 TBC1D2 FGL1 STAT2 NIPBL ENSA CANT1 FDFT1 RBM15B SCN11A GRIA4 SYT4 SLC16A6
TENT5D PCNA PRDX4 VILL SELENOT GCNT1 EMD PIR LGALS3 ANKS4B ZNF35 GALNTL5 ARMC3 SMG1 MRPL32 CLPTM1L GASK1A ARMC7 INTS7 CBLC GSTA3 TKFC TMPRSS5 TMEM143 NXPE4
MTHFD2 RGS11 GPANK1 ZNF503 OPRD1 RNF43 MVD PHPT1 MATN3 MORC2 IL17F SBSN SGSM1 RUNX1 EIF2A DOCK8 C14orf93 XIRP1 NFAM1 STOML2 SH3TC2 PPP1R14B BIN1 GCK IPO13
KCNJ12 SPTLC2 CLEC1B SLC35F3 KCNK13 BNIP3 UBL5 GHSR CDC37 ARHGAP21 EPX MGARP NXNL2 DOCK3 NELFB AHSG CASKIN1 CLDN6 TTLL1 TMEM147 MSANTD1 MSMO1 SLC35D4
